Phenotype: Cutaneous cyst
Species: Homo sapiens
Database: Human Phenotype Ontology gene annotations
Description: A hollow mass located in the skin that is surrounded by an epithelium-lined wall and is well demarcated from the adjacent tissue. Cysts are often said to be sac-like and may contain serous liquid or semisolid material.
Identifier: HP:0025245
Synonyms: Skin cyst
Parent terms: is a Localized skin lesion
Child terms with annotated genes: Dermoid cyst (7); Eruptive vellus hair cyst (4); Epidermoid cyst (21)

Genes with this phenotype in their diseases (4):
- KRT6B (keratin 6B): Pachyonychia congenita (ORPHA:2309, frequent)
- KRT6A (keratin 6A): Pachyonychia congenita (ORPHA:2309, frequent)
- KRT17 (keratin 17): Pachyonychia congenita (ORPHA:2309, frequent)
- KRT16 (keratin 16): Pachyonychia congenita (ORPHA:2309, frequent)

Further genes annotated to more specific terms (23):
POFUT1 ZSWIM6 TFAP2A PRDM10 POGLUT1 TSC2 MSX2 SYT1 CDH1 FLCN IFNG APC MNX1 KRT5 CEP57 ALX3 VANGL1 CTNND1 EXTL3 ANTXR1 PSENEN TSC1 CDH3
